Organism: Mus musculus
Source: miEAA, GO Annotations indirect mature

microRNAs (19):
- mmu-miR-669c-3p
- mmu-miR-3572-3p
- mmu-miR-7217-5p
- mmu-miR-467e-3p
- mmu-miR-466f-3p
- mmu-miR-466e-3p
- mmu-miR-466n-3p
- mmu-miR-467d-3p
- mmu-miR-466a-3p
- mmu-miR-297c-3p
- mmu-miR-467g
- mmu-miR-297b-3p
- mmu-miR-466q
- mmu-miR-467b-3p
- mmu-miR-467c-3p
- mmu-miR-7013-3p
- mmu-miR-466d-3p
- mmu-miR-467f
- mmu-miR-568

microRNA set: myosin VII complex (GO:0031477)
